Kinase: BMPR2 (bone morphogenetic protein receptor type 2)
Species: Homo sapiens
Database: KEA3, HIPPIE library
Content: binding partners from HIPPIE

Interacting proteins (74):
ARSA LRRIQ1 ACTR8 OC90 PRKCB CCDC89 TSR1 BMP2 FOXL1 CDH1 PMPCA GDF5 HSCB MAPK8 CDH5 C4BPA FRS3 GDF6 TGFBR1 XIAP BMP10 MRAP2 FHL2 FST GDF9
SULT1E1 ACVR1 BMPR2 LSM10 PPP1CC HNRNPR ACVR2A SMAD4 TGFB1 CRIPTO DYNLT1 SMURF2 LSP1 TOPBP1 PYCARD CRYAB CD83 HNRNPL BMP7 TRIB3 LIMK1 SMAD6 RNF11 BMP6 MAP3K7
BMP4 STAT3 ENG GCGR ACVR1B MERTK CES3 TRPC1 CTBP1 GDF2 ACVR2B MOS CAV1 LMX1A BMPR1B NOP56 INHBB PRKG1 NBEA BMPR1A TWF1 MAP3K8 PDZRN3 SMAD7
